Relations of Homo sapiens ZBTB12 in curated interaction databases, through Pathway Commons

ZBTB12 interacts with GRB2 (IntAct/BioGRID) [PMID 32296183]; HRAS (HPRD) [PMID 8939933]; NCK2 (IntAct/BioGRID) [PMID 32296183]; RAP1GAP (HPRD) [PMID 8939933]; SLX4 (BioGRID) [PMID 37071664]; SPTB (IntAct/BioGRID) [PMID 28514442, 33961781]; ZBTB26 (IntAct/BioGRID) [PMID 32296183]; ZMYM2 (BioGRID) [PMID 32891193].